# ADAM metallopeptidase domain containing (ADAM)

Organism: Homo sapiens
Source: HGNC gene groups

References: PMID:14519395.

Members (27):
ADAM10, ADAM11, ADAM12, ADAM15, ADAM17, ADAM18, ADAM19, ADAM1A, ADAM1B, ADAM2, ADAM20, ADAM21, ADAM22, ADAM23, ADAM24P, ADAM28, ADAM29, ADAM30, ADAM32, ADAM33, ADAM3A, ADAM3B, ADAM5, ADAM6, ADAM7,
ADAM8, ADAM9

Identifier: HGNC group 47
Parent terms: subgroup of Metzincin metallopeptidases
